Organism: Homo sapiens
Source: CellMarker 2.0
Tissue: Uterus
Condition: Cervical cancer

Marker genes (2):
- CD163 (CD163 molecule): experiment (PMID 33996252)
- SPPI: experiment (PMID 33996252)

Cell type: Lymphocyte, Uterus, Cervical cancer
Cell Ontology: CL:0000542
Papers: Single-cell transcriptomics reveals the landscape of intra-tumoral heterogeneity and transcriptional activities of ECs in CC. Molecular therapy. Nucleic acids 2021 (PMID 33996252)
